Organism: Mus musculus
Source: miEAA, GO Annotations indirect mature

microRNAs (18):
mmu-miR-24-3p, mmu-miR-3097-3p, mmu-miR-343, mmu-miR-126a-5p, mmu-miR-434-3p, mmu-miR-344e-3p, mmu-miR-675-3p, mmu-miR-410-3p, mmu-miR-1251-5p, mmu-miR-297c-5p, mmu-miR-5119, mmu-miR-297a-5p, mmu-miR-3473c, mmu-miR-1933-3p, mmu-miR-27a-5p, mmu-miR-717, mmu-miR-297b-5p, mmu-miR-344d-3p

microRNA set: negative regulation of cardiac muscle contraction (GO:0055118)
